Organism: Rattus norvegicus
Source: Gene Ontology annotations
Aspect: biological process
Evidence codes: IEA electronic annotation; ISO sequence orthology; ISS sequence or structural similarity

Genes annotated directly (4):
- Dus1l (dihydrouridine synthase 1-like): involved in, ISS; IEA; ISO
- Dus2 (dihydrouridine synthase 2): involved in, ISO
- Dus3l (dihydrouridine synthase 3-like): involved in, ISS; ISO
- Dus4l (dihydrouridine synthase 4-like): involved in, IEA; ISO

GO term: tRNA dihydrouridine synthesis
The process whereby a uridine in a transfer RNA is converted to dihydrouridine.
Identifier: GO:0002943
Parent terms: is a tRNA modification
